mitochondrion-derived vesicle
Canis lupus familiaris, Gene Ontology annotations

A vesicle derived via budding from a mitochondrion. These vesicles often contain inner membrane and, much more rarely, cristae.

Identifier: GO:0099073
Synonyms: MDV
Parent terms: is a cytoplasmic vesicle
Aspect: cellular component
Evidence codes: IEA electronic annotation

Genes annotated directly (2):
- PRKN (parkin RBR E3 ubiquitin protein ligase): colocalizes with, IEA
- VPS35 (VPS35 retromer complex component): located in, IEA
